TAE-684
Homo sapiens, DSigDB

Evidence: kinase inhibitor profiling, Kinome Scan panel

Targets (204):
- JAK1: Kd 410.0 nM; Kd 300.0 nM
- ULK2: Kd 1.8 nM
- STK32B: Kd 24.0 nM
- CLK3 (CDC like kinase 3): Kd 210.0 nM
- RPS6KA1: Kd 160.0 nM; Kd 650.0 nM
- MAP2K4: Kd 150.0 nM
- FGFR2: Kd 250.0 nM
- MAP4K3: Kd 65.0 nM
- RPS6KA6: Kd 160.0 nM; Kd 27.0 nM
- IRAK4: Kd 77.0 nM
- BMPR1A: Kd 170.0 nM
- MAP3K15: Kd 800.0 nM
- NUAK1: Kd 13.0 nM
- PAK5: Kd 390.0 nM
- EPHB4: Kd 750.0 nM
- EPHB1: Kd 340.0 nM
- MYLK: Kd 220.0 nM
- MAP3K3: Kd 320.0 nM
- MAP3K9: Kd 410.0 nM
- PRKAA1: Kd 27.0 nM
- STK35: Kd 260.0 nM
- INSRR: Kd 6.2 nM
- ULK3: Kd 11.0 nM
- COQ8B: Kd 92.0 nM
- PLK1: Kd 20.0 nM
- MAPK3 (mitogen-activated protein kinase 3): Kd 430.0 nM
- TSSK1B: Kd 25.0 nM
- PAK3: Kd 29.0 nM
- TNK1: Kd 1.8 nM
- PDGFRB: Kd 150.0 nM
- ABL2: Kd 380.0 nM
- HUNK: Kd 350.0 nM
- TXK: Kd 480.0 nM
- TNK2: Kd 2.0 nM
- LYN: Kd 280.0 nM
- AURKC: Kd 33.0 nM
- CAMKK1 (calcium/calmodulin dependent protein kinase kinase 1): Kd 50.0 nM
- MET: Kd 180.0 nM; Kd 64.0 nM; Kd 170.0 nM
- SNRK: Kd 300.0 nM
- DCLK1: Kd 4.9 nM
- PLK4: Kd 0.93 nM
- MAPK10 (mitogen-activated protein kinase 10): Kd 67.0 nM
- BRSK1 (BR serine/threonine kinase 1): Kd 310.0 nM
- TBK1: Kd 470.0 nM
- PRKD1: Kd 80.0 nM
- STK33: Kd 3.2 nM
- LRRK2: Kd 1.4 nM; Kd 0.86 nM
- NUAK2: Kd 1.2 nM
- STK3: Kd 310.0 nM
- PRKAA2: Kd 49.0 nM
- MAP4K2 (mitogen-activated protein kinase kinase kinase kinase 2): Kd 190.0 nM
- ERBB2: Kd 540.0 nM
- EPHA2: Kd 890.0 nM
- FES: Kd 4.8 nM
- TEK: Kd 46.0 nM
- AXL: Kd 12.0 nM
- TAOK2: Kd 740.0 nM
- MAP3K11: Kd 420.0 nM
- FER: Kd 1.4 nM
- MAP3K2: Kd 110.0 nM
- PRKG1: Kd 430.0 nM
- TGFBR1: Kd 190.0 nM
- PTK2B (protein tyrosine kinase 2 beta): Kd 1.1 nM
- STK16: Kd 800.0 nM
- GRK7: Kd 360.0 nM
- MARK3: Kd 12.0 nM
- SBK3: Kd 54.0 nM
- HCK: Kd 410.0 nM
- TAOK1 (TAO kinase 1): Kd 25.0 nM
- CAMK1D: Kd 230.0 nM
- EPHB6: Kd 350.0 nM
- MAP2K1: Kd 550.0 nM
- EPHA6 (EPH receptor A6): Kd 120.0 nM
- PKN1: Kd 340.0 nM
- MARK2: Kd 44.0 nM
- RPS6KA3: Kd 17.0 nM
- GAK: Kd 5.3 nM
- CHEK1: Kd 44.0 nM
- TGFBR2: Kd 250.0 nM
- MUSK: Kd 260.0 nM
- PRKG2: Kd 240.0 nM
- EPHA1: Kd 39.0 nM
- CDK4: Kd 400.0 nM
- ERBB4: Kd 280.0 nM
- AURKA: Kd 44.0 nM
- STK38L: Kd 580.0 nM
- ROS1: Kd 0.49 nM
- EPHA4: Kd 910.0 nM
- CDK16: Kd 560.0 nM
- PRKD3: Kd 90.0 nM
- STK32A: Kd 13.0 nM
- INSR: Kd 2.4 nM
- FLT1: Kd 550.0 nM
- MST1R: Kd 610.0 nM
- FRK: Kd 27.0 nM
- KIT: Kd 110.0 nM; Kd 130.0 nM; Kd 49.0 nM; Kd 140.0 nM
- MKNK2: Kd 44.0 nM
- GRK1: Kd 410.0 nM
- MAPK15: Kd 210.0 nM
- CAMK2G: Kd 780.0 nM
- FGFR3 (fibroblast growth factor receptor 3): Kd 95.0 nM; Kd 120.0 nM
- MAPK9 (mitogen-activated protein kinase 9): Kd 280.0 nM
- BRSK2: Kd 190.0 nM
- MAP4K4: Kd 970.0 nM
- NTRK2 (neurotrophic receptor tyrosine kinase 2): Kd 130.0 nM
- AAK1: Kd 470.0 nM
- IRAK1: Kd 45.0 nM
- ROCK1: Kd 37.0 nM
- LTK: Kd 0.95 nM
- CLK4: Kd 110.0 nM
- ABL1: Kd 160.0 nM; Kd 39.0 nM; Kd 52.0 nM; Kd 73.0 nM
- TAOK3: Kd 44.0 nM
- MAP4K1: Kd 140.0 nM
- MAPK1: Kd 300.0 nM
- STK38: Kd 440.0 nM
- CAMK2D: Kd 570.0 nM
- IGF1R: Kd 2.7 nM
- MAP3K13: Kd 57.0 nM
- FGFR4: Kd 110.0 nM
- DSTYK: Kd 57.0 nM
- TEC: Kd 180.0 nM
- BLK: Kd 130.0 nM
- FGR: Kd 120.0 nM
- MARK4: Kd 12.0 nM
- JAK2: Kd 16.0 nM
- MERTK: Kd 19.0 nM
- STK39: Kd 150.0 nM
- CASK: Kd 920.0 nM
- RET: Kd 140.0 nM; Kd 120.0 nM; Kd 150.0 nM
- PRKD2: Kd 160.0 nM
- LCK: Kd 49.0 nM
- SRMS: Kd 160.0 nM
- MAPK8: Kd 160.0 nM
- CAMK4: Kd 30.0 nM
- ROCK2 (Rho associated coiled-coil containing protein kinase 2): Kd 130.0 nM
- PTK6: Kd 36.0 nM
- IRAK3: Kd 160.0 nM
- PHKG1: Kd 17.0 nM
- CDK7: Kd 190.0 nM
- EGFR: Kd 110.0 nM; Kd 46.0 nM; Kd 79.0 nM; Kd 180.0 nM
- DCLK2: Kd 16.0 nM
- CLK2: Kd 82.0 nM
- ACVR1 (activin A receptor type 1): Kd 29.0 nM
- NEK9: Kd 800.0 nM
- SIK1 (salt inducible kinase 1): Kd 15.0 nM
- STK10: Kd 82.0 nM
- MAPK7: Kd 48.0 nM
- DCLK3: Kd 14.0 nM
- OXSR1: Kd 48.0 nM
- PAK1: Kd 650.0 nM
- HIPK4: Kd 350.0 nM
- BTK: Kd 23.0 nM
- CLK1: Kd 12.0 nM
- KDR: Kd 940.0 nM
- PDGFRA: Kd 840.0 nM
- PKN2 (protein kinase N2): Kd 680.0 nM
- STK32C: Kd 55.0 nM
- SIK2: Kd 17.0 nM
- YES1: Kd 23.0 nM
- SLK: Kd 21.0 nM
- CAMK2A: Kd 980.0 nM
- ACVRL1: Kd 57.0 nM
- MAP2K2 (mitogen-activated protein kinase kinase 2): Kd 630.0 nM
- TYK2 (tyrosine kinase 2): Kd 77.0 nM
- DDR1 (discoidin domain receptor tyrosine kinase 1): Kd 140.0 nM
- DAPK2: Kd 870.0 nM
- AURKB: Kd 150.0 nM
- JAK3 (Janus kinase 3): Kd 17.0 nM
- PI4KB: Kd 780.0 nM
- FLT3: Kd 8.2 nM; Kd 8.6 nM; Kd 34.0 nM; Kd 11.0 nM
- FGFR1: Kd 47.0 nM
- CSF1R: Kd 48.0 nM
- TIE1: Kd 15.0 nM
- STK26: Kd 510.0 nM
- ITK: Kd 34.0 nM
- STK4 (serine/threonine kinase 4): Kd 330.0 nM
- CAMKK2: Kd 11.0 nM
- SRC: Kd 280.0 nM
- MAP3K7 (mitogen-activated protein kinase kinase kinase 7): Kd 160.0 nM
- MAP3K12: Kd 42.0 nM
- MINK1: Kd 330.0 nM
- MAP2K3: Kd 170.0 nM
- CDK17: Kd 810.0 nM
- PLK3: Kd 210.0 nM
- BMPR1B (bone morphogenetic protein receptor type 1B): Kd 0.85 nM
- SBK1: Kd 21.0 nM
- ALK: Kd 1.1 nM
- CHEK2: Kd 72.0 nM
- MAP2K5: Kd 200.0 nM
- FLT4: Kd 170.0 nM
- MAP4K5: Kd 190.0 nM
- MYO3B: Kd 81.0 nM
- PHKG2: Kd 13.0 nM
- MELK: Kd 99.0 nM
- TTK: Kd 50.0 nM
- PTK2 (protein tyrosine kinase 2): Kd 1.1 nM
- NTRK1: Kd 460.0 nM
- RPS6KA2: Kd 160.0 nM; Kd 33.0 nM
- ULK1: Kd 0.83 nM
- EPHA7: Kd 200.0 nM
- MARK1: Kd 31.0 nM
- ERN1: Kd 180.0 nM
- MYO3A: Kd 67.0 nM
- ACVR1B: Kd 97.0 nM
